Organism: Mus musculus
Source: Gene Ontology annotations
Aspect: biological process
Evidence codes: IBA biological aspect of ancestor; IDA direct assay; IEA electronic annotation; IGI genetic interaction; IMP mutant phenotype; ISO sequence orthology; ISS sequence or structural similarity

Genes annotated directly (31):
- Thbs1 (thrombospondin 1): acts upstream of or within, IDA PMID:18757743
- Nid1 (nidogen 1): acts upstream of or within, IDA PMID:18757743
- Col26a1 (collagen, type XXVI, alpha 1): acts upstream of or within, IDA PMID:18757743 | involved in, IBA
- Emilin1 (elastin microfibril interfacer 1): acts upstream of or within, IDA PMID:18757743 | involved in, IBA
- Egfl6 (EGF-like-domain, multiple 6): acts upstream of or within, IDA PMID:18757743 | involved in, IEA
- Npy (neuropeptide Y): involved in, ISO; IEA
- Ecm2 (extracellular matrix protein 2, female organ and adipocyte specific): acts upstream of or within, IDA PMID:18757743 | involved in, IBA
- Vit (vitrin): acts upstream of or within, IDA PMID:18757743 | involved in, IBA
- Abi3bp (ABI family member 3 binding protein): acts upstream of or within, IDA PMID:18757743
- Rell2 (RELT-like 2): acts upstream of or within, IDA PMID:18757743 | involved in, IBA
- Foxf1 (forkhead box F1): acts upstream of or within, IMP PMID:17261592
- Vtn (vitronectin): acts upstream of or within, IDA PMID:18757743
- Arl2 (ADP-ribosylation factor-like 2): involved in, ISS
- Ccdc80 (coiled-coil domain containing 80): acts upstream of or within, IDA PMID:18757743 | involved in, IBA
- Hsd17b12 (hydroxysteroid (17-beta) dehydrogenase 12): acts upstream of or within, IDA PMID:18757743
- Egflam (EGF-like, fibronectin type III and laminin G domains): acts upstream of or within, IDA PMID:18757743
- Vwc2 (von Willebrand factor C domain containing 2): acts upstream of or within, IDA PMID:18757743
- Col8a1 (collagen, type VIII, alpha 1): acts upstream of or within, IDA PMID:18757743
- Emid1 (EMI domain containing 1): involved in, IBA
- Ndnf (neuron-derived neurotrophic factor): acts upstream of or within, IDA PMID:18757743
- Spock2 (sparc/osteonectin, cwcv and kazal-like domains proteoglycan 2): acts upstream of or within, IDA PMID:18757743
- Edil3 (EGF-like repeats and discoidin I-like domains 3): acts upstream of or within, IDA PMID:18757743 | involved in, IBA
- Smoc2 (SPARC related modular calcium binding 2): acts upstream of or within, IDA PMID:18757743 | involved in, IEA
- Smoc1 (SPARC related modular calcium binding 1): acts upstream of or within, IDA PMID:18757743 | involved in, IEA
- Dmp1 (dentin matrix protein 1): acts upstream of or within, IDA PMID:18757743
- Fbln2 (fibulin 2): acts upstream of or within, IDA PMID:18757743 | involved in, IBA
- Itga5 (integrin alpha 5 (fibronectin receptor alpha)): involved in, ISO; IEA
- Npnt (nephronectin): acts upstream of or within, IDA PMID:18757743 | involved in, IEA
- Ccn1 (cellular communication network factor 1): acts upstream of or within, IDA PMID:18757743
- Spp1 (secreted phosphoprotein 1): acts upstream of or within, IDA PMID:18757743
- Prkce (protein kinase C, epsilon): acts upstream of or within, IGI with Agt (positively regulates cell-substrate adhesion) PMID:15949469; IMP (positively regulates cell-substrate adhesion) PMID:15949469

Genes annotated directly: involved in, ISO (11):
Dbn1, Hacd1, Itga3, Itga6, Itgb1, L1cam, Lims1, Pdgfb, Ptn, Rac1, Rsu1

Genes annotated directly: involved in, ISS; IEA; ISO (4):
Jak2, Alox15, Ppm1f, Agr2

Further genes annotated to more specific terms (105):
- Fermt1 (fermitin family member 1)
- Tek (TEK receptor tyrosine kinase)
- Cdc42 (cell division cycle 42)
- Unc13d (unc-13 homolog D)
- Stk4 (serine/threonine kinase 4)
- Hpse (heparanase)
- Ptpn11 (protein tyrosine phosphatase, non-receptor type 11)
- Cspg5 (chondroitin sulfate proteoglycan 5)
- Plpp3 (phospholipid phosphatase 3)
- Ccl21b (C-C motif chemokine ligand 21B (leucine))
- Dicer1 (dicer 1, ribonuclease type III)
- Vegfc (vascular endothelial growth factor C)
- Ccl25 (C-C motif chemokine ligand 25)
- Apoa1 (apolipoprotein A-I)
- Jup (junction plakoglobin)
- C1qbp (complement component 1, q subcomponent binding protein)
- Cul5 (cullin 5)
- Poldip2 (polymerase (DNA-directed), delta interacting protein 2)
- Ilk (integrin linked kinase)
- Epb41l5 (erythrocyte membrane protein band 4.1 like 5)
- Sdc4 (syndecan 4)
- Tsc1 (TSC complex subunit 1)
- Cripto (cripto, EGF-CFC family member)
- Ccl21a (C-C motif chemokine ligand 21 (serine))
- Flna (filamin, alpha)
- Dock5 (dedicator of cytokinesis 5)
- Rreb1 (ras responsive element binding protein 1)
- Rock1 (Rho-associated coiled-coil containing protein kinase 1)
- Tesk1 (testis specific protein kinase 1)
- Ptk2b (PTK2 protein tyrosine kinase 2 beta)
- Triobp (TRIO and F-actin binding protein)
- Crkl (Crk like proto-oncogene, adaptor protein)
- Plekha2 (pleckstrin homology domain containing A2)
- Dmd (dystrophin, muscular dystrophy)
- Fmn1 (formin 1)
- P4hb (prolyl 4-hydroxylase, beta polypeptide)
- Rnf7 (ring finger protein 7)
- Myh9 (myosin, heavy polypeptide 9, non-muscle)
- Has2 (hyaluronan synthase 2)
- Gsk3a (glycogen synthase kinase 3 alpha)
- Cd36 (CD36 molecule)
- Myadm (myeloid-associated differentiation marker)
- Rras (RAS oncogene related)
- Itgb1bp1 (integrin beta 1 binding protein 1)
- Thy1 (thymus cell antigen 1, theta)
- Skap1 (src family associated phosphoprotein 1)
- Enpp2 (ectonucleotide pyrophosphatase/phosphodiesterase 2)
- Utrn (utrophin)
- Col16a1 (collagen, type XVI, alpha 1)
- Fermt2 (fermitin family member 2)
- Csf1 (colony stimulating factor 1 (macrophage))
- Abl1 (Abl proto-oncogene 1, non-receptor tyrosine kinase)
- Itgb3 (integrin beta 3)
- Arpc2 (actin related protein 2/3 complex, subunit 2)
- Prkcz (protein kinase C, zeta)
- Prex1 (phosphatidylinositol-3,4,5-trisphosphate-dependent Rac exchange factor 1)
- Wnt4 (WNT family member 4)
- Trem1 (triggering receptor expressed on myeloid cells 1)
- Cd3e (CD3 antigen, epsilon polypeptide)
- Dnm2 (dynamin 2)
- Carmil1 (capping protein regulator and myosin 1 linker 1)
- Dag1 (dystroglycan 1)
- Rac3 (Rac family small GTPase 3)
- Disc1 (disrupted in schizophrenia 1)
- Emp2 (epithelial membrane protein 2)
- Cib1 (calcium and integrin binding 1)
- Smad3 (SMAD family member 3)
- Gfus (GDP-L-fucose synthase)
- Cdh13 (cadherin 13)
- Braf (B-Raf proto-oncogene, serine/threonine kinase)
- Vegfa (vascular endothelial growth factor A)
- Crk (Crk proto-oncogene, adaptor protein)
- Hrg (histidine-rich glycoprotein)
- Ptprj (protein tyrosine phosphatase receptor type J)
- Kdr (kinase insert domain protein receptor)
- Cttn (cortactin)
- Epha1 (Eph receptor A1)
- Cfl1 (cofilin 1, non-muscle)
- Nrp1 (neuropilin 1)
- Myoc (myocilin)
- Efemp2 (epidermal growth factor-containing fibulin-like extracellular matrix protein 2)
- Ccl28 (C-C motif chemokine ligand 28)
- Calr (calreticulin)
- Gsk3b (glycogen synthase kinase 3 beta)
- Pcsk5 (proprotein convertase subtilisin/kexin type 5)
- Fut2b (fucosyltransferase 2B)
- Dock1 (dedicator of cytokinesis 1)
- Olfm4 (olfactomedin 4)
- Rin2 (Ras and Rab interactor 2)
- Rab40c (Rab40C, member RAS oncogene family)
- Pxn (paxillin)
- Fbln1 (fibulin 1)
- Net1 (neuroepithelial cell transforming gene 1)
- Fut1 (fucosyltransferase 1)
- Cdk6 (cyclin dependent kinase 6)
- Cass4 (Cas scaffolding protein family member 4)
- S100a10 (S100 calcium binding protein A10 (calpactin))
- Mdk (midkine)
- Fn1 (fibronectin 1)
- Map4k4 (mitogen-activated protein kinase kinase kinase kinase 4)
- Iqgap1 (IQ motif containing GTPase activating protein 1)
- Dab2 (disabled 2, mitogen-responsive phosphoprotein)
- Ninj1 (ninjurin 1)
- Ankrd28 (ankyrin repeat domain 28)
- Nedd9 (neural precursor cell expressed, developmentally down-regulated gene 9)

GO term: positive regulation of cell-substrate adhesion
Any process that increases the frequency, rate or extent of cell-substrate adhesion. Cell-substrate adhesion is the attachment of a cell to the underlying substrate via adhesion molecules.
Identifier: GO:0010811
Parent terms: is a regulation of cell-substrate adhesion; is a positive regulation of cell adhesion
Regulates: positively regulates cell-substrate adhesion
Child terms with annotated genes: positive regulation of cell-matrix adhesion (74); positive regulation of substrate adhesion-dependent cell spreading (45); positive regulation of substrate-dependent cell migration, cell attachment to substrate (3)
